# enlarged heart

Organism: Mus musculus
Source: Mouse Genome Informatics, Mammalian Phenotype annotations of single-gene genotypes
Further genes annotated only to more specific terms: 480

increase over normal size of the heart

Genes whose perturbation gives this phenotype (448):
- Pgc: Pgc<em1(IMPC)Ccpcz>/Pgc<em1(IMPC)Ccpcz>
- Tfap4: Tfap4<tm1.1(KOMP)Vlcg>/Tfap4<tm1.1(KOMP)Vlcg>
- Speg: Speg<tm1Mkap>/Speg<tm1Mkap> PMID:19118250
- Ddx54: Ddx54<tm1.1(KOMP)Vlcg>/Ddx54<+>
- Prss21: Prss21<em1(IMPC)Ccpcz>/Prss21<+>
- Prss1: Prss1<tm1.1(KOMP)Vlcg>/Prss1<tm1.1(KOMP)Vlcg>
- Fhip2b: Fhip2b<em1(IMPC)Ccpcz>/Fhip2b<em1(IMPC)Ccpcz>
- Ptpn14: Ptpn14<tm1.1(KOMP)Vlcg>/Ptpn14<tm1.1(KOMP)Vlcg>
- Atp5mg: Atp5mg<tm1b(EUCOMM)Hmgu>/Atp5mg<+>
- Dot1l: Dot1l<tm1.1Tche>/Dot1l<tm1.1Tche> PMID:18787701
- Hacl1: Hacl1<tm1b(KOMP)Wtsi>/Hacl1<tm1b(KOMP)Wtsi>
- Sos1: Sos1<tm1Dlb>/Sos1<tm1Dlb> PMID:9030684
- Cabin1 (calcineurin binding protein 1): Cabin1<em1(IMPC)Ccpcz>/Cabin1<+>
- Arl16 (ADP-ribosylation factor-like 16): Arl16<em1(IMPC)Ccpcz>/Arl16<em1(IMPC)Ccpcz>
- Snai2 (snail family zinc finger 2): Snai2<tm1.1(KOMP)Vlcg>/Snai2<+>
- Lnpep: Lnpep<tm1Ske>/Lnpep<tm1Ske> PMID:11884418
- Lrig3: Lrig3<em1(IMPC)Ccpcz>/Lrig3<em1(IMPC)Ccpcz>
- Pglyrp4: Pglyrp4<em1(IMPC)Ccpcz>/Pglyrp4<em1(IMPC)Ccpcz>
- Abcc9: Abcc9<em1Nich>/Abcc9<+> PMID:30089727; Abcc9<em1Nich>/Abcc9<em1Nich> PMID:30089727; Abcc9<em3Nich>/Abcc9<em3Nich> PMID:33529173; 1 more
- Ccr3: Ccr3<em1(IMPC)Ccpcz>/Ccr3<em1(IMPC)Ccpcz>
- Ahr: Ahr<tm1Gonz>/Ahr<tm1Gonz> PMID:9396142; Ahr<tm4.1Bra>/Ahr<tm4.1Bra> PMID:18660548
- Cd2ap: Cd2ap<tm1Shaw>/Cd2ap<tm1Shaw> PMID:10514378
- Marchf8: Marchf8<em2(IMPC)Ccpcz>/Marchf8<em2(IMPC)Ccpcz>
- Prss54: Prss54<em1(IMPC)Ccpcz>/Prss54<em1(IMPC)Ccpcz>
- Gars1 (glycyl-tRNA synthetase 1): Gars1<em1(IMPC)Tcp>/Gars1<+>
- Zc3h8: Zc3h8<em1(IMPC)Ccpcz>/Zc3h8<+>
- Cab39l: Cab39l<tm1b(EUCOMM)Wtsi>/Cab39l<tm1b(EUCOMM)Wtsi>
- Sall3: Sall3<tm1.1(KOMP)Mbp>/Sall3<+>
- Zc2hc1c: Zc2hc1c<em1(IMPC)Ccpcz>/Zc2hc1c<em1(IMPC)Ccpcz>
- Brd2: Brd2<em1(IMPC)Wtsi>/Brd2<em1(IMPC)Wtsi>
- Bbs12 (Bardet-Biedl syndrome 12): Bbs12<em1(IMPC)Ccpcz>/Bbs12<+>
- Psmb11: Psmb11<em1(IMPC)Ccpcz>/Psmb11<em1(IMPC)Ccpcz>
- Tbc1d25: Tbc1d25<Gt(IST10205D5)Tigm>/Y PMID:32210723
- Xirp1: Xirp1<tm1Jl>/Xirp1<tm1Jl> PMID:17766470; Xirp1<tm1Jl>/Xirp1<+> PMID:17766470
- Gak: Gak<em1(IMPC)Ccpcz>/Gak<+>
- Gas6: Gas6<tm1.1(KOMP)Vlcg>/Gas6<tm1.1(KOMP)Vlcg>
- Traf6: Traf6<tm1Mak>/Traf6<tm1Mak> PMID:10215628
- Ss18: Ss18<tm1Adg>/Ss18<tm1Adg> PMID:16926188
- Dkk4: Dkk4<tm1.1(KOMP)Vlcg>/Dkk4<tm1.1(KOMP)Vlcg>
- Cog5: Cog5<em1(IMPC)Ccpcz>/Cog5<+>
- Cimap1b: Cimap1b<em1(IMPC)Ccpcz>/Cimap1b<em1(IMPC)Ccpcz>
- Slc38a7: Slc38a7<em1(IMPC)Ccpcz>/Slc38a7<em1(IMPC)Ccpcz>
- Abtb1: Abtb1<em1(IMPC)Ccpcz>/Abtb1<em1(IMPC)Ccpcz>
- Tph1: Tph1<tm1Mlt>/Tph1<tm1Mlt> PMID:14597720
- Nppa: Nppa<tm1Unc>/Nppa<tm1Unc> PMID:7839143
- Myc: Myc<tm1Brd>/Myc<tm1Brd> PMID:8458579
- Ptprm: Ptprm<em1(IMPC)Rbrc>/Ptprm<em1(IMPC)Rbrc>
- Sirt1: Sirt1<tm2.1Mcby>/Sirt1<tm2.1Mcby> PMID:22006156
- Steap3: Steap3<fred>/Steap3<fred> PMID:18955558
- Ago2: Ago2<tm1Ghan>/Ago2<tm1Ghan> PMID:15284456
- Arg2: Arg2<em1(IMPC)Ccpcz>/Arg2<em1(IMPC)Ccpcz>
- Ltbp4: Ltbp4<Gt(U3Cre)1Vmel>/Ltbp4<Gt(U3Cre)1Vmel> PMID:25713297; Ltbp4<Gt(E301B04)Wrst>/Ltbp4<Gt(E301B04)Wrst> PMID:25713297
- Ctnnbip1: Ctnnbip1<tm1b(EUCOMM)Wtsi>/Ctnnbip1<+>
- Calb1: Calb1<em1(IMPC)Ccpcz>/Calb1<em1(IMPC)Ccpcz>
- Bcl2l15: Bcl2l15<tm1b(EUCOMM)Hmgu>/Bcl2l15<tm1b(EUCOMM)Hmgu>
- Sod2: Sod2<tm1Cje>/Sod2<tm1Cje> PMID:11677043
- Dgat2l6 (diacylglycerol O-acyltransferase 2-like 6): Dgat2l6<tm1b(KOMP)Wtsi>/Y
- Gapvd1: Gapvd1<em1(IMPC)Mbp>/Gapvd1<+>
- Zfp474: Zfp474<em1(IMPC)Ccpcz>/Zfp474<em1(IMPC)Ccpcz>
- Ttll11: Ttll11<em1(IMPC)Ccpcz>/Ttll11<em1(IMPC)Ccpcz>
- Btbd8: Btbd8<em1(IMPC)Ccpcz>/Btbd8<em1(IMPC)Ccpcz>
- Slc35b4: Slc35b4<tm1.1(KOMP)Vlcg>/Slc35b4<+>
- Klf15: Klf15<tm1Jain>/Klf15<tm1Jain> PMID:20375365
- Dcaf5: Dcaf5<em1(IMPC)Ccpcz>/Dcaf5<em1(IMPC)Ccpcz>
- Slc9b1: Slc9b1<em1(IMPC)Mbp>/Slc9b1<em1(IMPC)Mbp>
- Agtr1a: Agtr1a<em1(IMPC)Rbrc>/Agtr1a<em1(IMPC)Rbrc>
- Itgav: Itgav<tm1Hyn>/Itgav<tm1Hyn> PMID:9827803
- Jup: Jup<tm1Kem>/Jup<tm1Kem> PMID:8954745
- Adamtsl3: Adamtsl3<em1(IMPC)Tcp>/Adamtsl3<em1(IMPC)Tcp>
- Amelx: Amelx<em1(IMPC)Ccpcz>/Y
- Rab32: Rab32<tm1b(KOMP)Wtsi>/Rab32<tm1b(KOMP)Wtsi>
- Sstr2: Sstr2<em1(IMPC)Mbp>/Sstr2<em1(IMPC)Mbp>
- Rnf10: Rnf10<tm1b(KOMP)Wtsi>/Rnf10<+>
- Scarb1: Scarb1<tm1b(EUCOMM)Wtsi>/Scarb1<tm1b(EUCOMM)Wtsi>
- Csnk2a1: Csnk2a1<tm1Dcs>/Csnk2a1<tm1Dcs> PMID:17954558
- Unc119: Unc119<tm1.1(KOMP)Vlcg>/Unc119<+>
- Dlc1: Dlc1<Gt(XE082)Byg>/Dlc1<Gt(XE082)Byg> PMID:20199662
- Cygb: Cygb<tm1b(EUCOMM)Wtsi>/Cygb<tm1b(EUCOMM)Wtsi>
- Tcirg1: Tcirg1<em1(IMPC)Ccpcz>/Tcirg1<+>
- Arhgef12: Arhgef12<tm1b(KOMP)Wtsi>/Arhgef12<+>
- Dcaf8: Dcaf8<em1(IMPC)Ccpcz>/Dcaf8<em1(IMPC)Ccpcz>
- Ece1: Ece1<tm1Reh>/Ece1<tm1Reh> PMID:9449665
- Zfat: Zfat<em1(IMPC)Ccpcz>/Zfat<+>
- Nprl3: Nprl3<tm1.1Drhi>/Nprl3<tm1.1Drhi> PMID:22538705
- Fam227b: Fam227b<em1(IMPC)Ccpcz>/Fam227b<em1(IMPC)Ccpcz>
- Pmch: Pmch<tm1.1(KOMP)Vlcg>/Pmch<tm1.1(KOMP)Vlcg>
- Rnf208: Rnf208<em1(IMPC)Ccpcz>/Rnf208<em1(IMPC)Ccpcz>
- Dennd10 (DENN domain containing 10): Dennd10<em1(IMPC)Ccpcz>/Dennd10<em1(IMPC)Ccpcz>
- Mks1: Mks1<tm1a(EUCOMM)Wtsi>/Mks1<tm1a(EUCOMM)Wtsi> PMID:23454480
- Crygc: Crygc<tm1.1(KOMP)Vlcg>/Crygc<tm1.1(KOMP)Vlcg>
- Huwe1 (HECT, UBA and WWE domain containing 1): Huwe1<tm1.2Mak>/Y PMID:22213803
- 2510009E07Rik: 2510009E07Rik<em1(IMPC)Ccpcz>/2510009E07Rik<em1(IMPC)Ccpcz>
- Marveld3: Marveld3<em1(IMPC)Ccpcz>/Marveld3<em1(IMPC)Ccpcz>
- Ube2b: Ube2b<tm1b(EUCOMM)Wtsi>/Ube2b<+>
- Ctsl: Ctsl<tm1Cptr>/Ctsl<tm1Cptr> PMID:11972068
- Nlrp9b: Nlrp9b<tm1b(KOMP)Wtsi>/Nlrp9b<tm1b(KOMP)Wtsi>
- Fam161b: Fam161b<em1(IMPC)Ccpcz>/Fam161b<em1(IMPC)Ccpcz>
- Fbxw25: Fbxw25<em1(IMPC)Ccpcz>/Fbxw25<em1(IMPC)Ccpcz>
- Six1: Six1<em1(IMPC)Mbp>/Six1<+>
- Fam124a: Fam124a<em1(IMPC)Ccpcz>/Fam124a<em1(IMPC)Ccpcz>
- Tnxb: Tnxb<tm1b(EUCOMM)Hmgu>/Tnxb<tm1b(EUCOMM)Hmgu>
- Rnf19b: Rnf19b<em1(IMPC)Ccpcz>/Rnf19b<+>
- Nuggc: Nuggc<em1(IMPC)Ccpcz>/Nuggc<em1(IMPC)Ccpcz>
- Tfr2: Tfr2<em1(IMPC)Rbrc>/Tfr2<em1(IMPC)Rbrc>
- Srr: Srr<em1(IMPC)Mbp>/Srr<em1(IMPC)Mbp>
- Tnnt2: Tnnt2<tm2Mmto>/Tnnt2<tm2Mmto> PMID:17556660; Tnnt2<tm2Mmto>/Tnnt2<+> PMID:17556660
- Tnfrsf1a: Tnfrsf1a<em1(IMPC)Ccpcz>/Tnfrsf1a<em1(IMPC)Ccpcz>
- Nudt19: Nudt19<tm1.1(KOMP)Vlcg>/Nudt19<tm1.1(KOMP)Vlcg>
- Scg5: Scg5<tm1Led>/Scg5<tm1Led> PMID:12021197
- Tspan32: Tspan32<em1(IMPC)Mbp>/Tspan32<em1(IMPC)Mbp>
- Fbn2: Fbn2<em1(IMPC)Rbrc>/Fbn2<em1(IMPC)Rbrc>
- Cngb3: Cngb3<em1(IMPC)Ccpcz>/Cngb3<em1(IMPC)Ccpcz>
- Mapkapk3: Mapkapk3<em1(IMPC)Ccpcz>/Mapkapk3<em1(IMPC)Ccpcz>
- Serpinb9: Serpinb9<em1(IMPC)Ccpcz>/Serpinb9<em1(IMPC)Ccpcz>
- Sox14: Sox14<em1(IMPC)Ccpcz>/Sox14<+>
- Qki: Qki<qk-k2>/Qki<qk-k2> PMID:3410318
- Fat3: Fat3<em1(IMPC)Ccpcz>/Fat3<em1(IMPC)Ccpcz>
- Rnf168 (ring finger protein 168): Rnf168<tm2b(EUCOMM)Hmgu>/Rnf168<tm2b(EUCOMM)Hmgu>
- Hand1: Hand1<tm2(Hand1)Abfi>/Hand1<tm2(Hand1)Abfi> PMID:20737509
- Pdlim7: Pdlim7<em1(IMPC)Mbp>/Pdlim7<em1(IMPC)Mbp>
- Bscl2: Bscl2<tm1.1Lchan>/Bscl2<tm1.1Lchan> PMID:22269949
- Btbd18: Btbd18<em1(IMPC)Ccpcz>/Btbd18<em1(IMPC)Ccpcz>
- Cops8: Cops8<em1(IMPC)Ccpcz>/Cops8<+>
- Trak1: Trak1<em1(IMPC)Ccpcz>/Trak1<+>
- Raf1: Raf1<tm2.1Ara>/Raf1<tm2.1Ara> PMID:22826437
- Tbx5: Tbx5<tm1.1Jse>/Tbx5<+> PMID:11572777
- Mylk3: Mylk3<tm1.1Hkas>/Mylk3<tm1.1Hkas> PMID:23095280
- Ube4b: Ube4b<tm1Kei>/Ube4b<tm1Kei> PMID:16314518
- Spryd4 (SPRY domain containing 4): Spryd4<em1(IMPC)Ccpcz>/Spryd4<em1(IMPC)Ccpcz>
- Ccl28: Ccl28<em1(IMPC)Ccpcz>/Ccl28<em1(IMPC)Ccpcz>
- Cdkn1b: Cdkn1b<tm1Ako>/Cdkn1b<tm1Ako> PMID:10417393
- Igf2r: Igf2r<tm1Wag>/Igf2r<+> PMID:7984240; Igf2r<tm1Wag>/Igf2r<tm1Wag> PMID:7984240; Igf2r<tm2Arge>/Igf2r<+> PMID:8806828; 4 more
- Trp53: Trp53<tm2Wahl>/Trp53<tm2Wahl> PMID:21724834; Trp53<tm1.1Manf>/Trp53<tm1.1Manf> PMID:24013501
- Rap1gds1: Rap1gds1<tm1Ytk>/Rap1gds1<tm1Ytk> PMID:10793158
- Ccr2: Ccr2<em1(IMPC)H>/Ccr2<em1(IMPC)H>
- Dtx4: Dtx4<em1(IMPC)Ccpcz>/Dtx4<+>
- Larp1 (La ribonucleoprotein 1, translational regulator): Larp1<em1(IMPC)Mbp>/Larp1<+>
- Tmprss2: Tmprss2<em1(IMPC)Ccpcz>/Tmprss2<em1(IMPC)Ccpcz>
- Cacnb3: Cacnb3<tm1Acv>/Cacnb3<tm1Acv> PMID:12920136
- Ergic2: Ergic2<tm1.1Bcgen>/Ergic2<tm1.1Bcgen> PMID:34994051
- B3gnt7 (UDP-GlcNAc:betaGal beta-1,3-N-acetylglucosaminyltransferase 7): B3gnt7<tm1e.1(KOMP)Wtsi>/B3gnt7<tm1e.1(KOMP)Wtsi>
- Zbed4: Zbed4<tm1.1(KOMP)Mbp>/Zbed4<+>
- Aldh1a2: Aldh1a2<tm1Ipc>/Aldh1a2<tm1Ipc> PMID:10192400
- Naa10: Naa10<em1(IMPC)Mbp>/Naa10<em1(IMPC)Mbp>
- Emsy (EMSY, BRCA2-interacting transcriptional repressor): Emsy<em1(IMPC)Ccpcz>/Emsy<+>
- Nr1d1: Nr1d1<tm1(KOMP)Vlcg>/Nr1d1<tm1(KOMP)Vlcg>
- Maf: Maf<em1(IMPC)Mbp>/Maf<+>
- Nrxn2: Nrxn2<em1(IMPC)H>/Nrxn2<em1(IMPC)H>
- Tmem237: Tmem237<tm1b(EUCOMM)Hmgu>/Tmem237<+>
- Efemp2: Efemp2<tm1.1Chu>/Efemp2<tm1.1Chu> PMID:26178373
- Mark2: Mark2<Gt(pSABetageo)38Bss>/Mark2<Gt(pSABetageo)38Bss> PMID:10491259
- 3425401B19Rik: 3425401B19Rik<em1Liyu>/3425401B19Rik<em1Liyu> PMID:38950288
- Garin1b: Garin1b<em1(IMPC)Ccpcz>/Garin1b<em1(IMPC)Ccpcz>
- Dcaf15: Dcaf15<tm1a(EUCOMM)Hmgu>/Dcaf15<tm1a(EUCOMM)Hmgu>
- Acvrl1: Acvrl1<tm1Dgen>/Acvrl1<tm1Dgen> PMID:22783020
- Ptpn11: Ptpn11<tm4.2Bgn>/Ptpn11<+> PMID:21339643; Ptpn11<tm1.1Ics>/Ptpn11<+> PMID:25288766
- Abca5: Abca5<em1(IMPC)Ccpcz>/Abca5<em1(IMPC)Ccpcz>
- Spred1: Spred1<em1(IMPC)Ccpcz>/Spred1<em1(IMPC)Ccpcz>
- Lrrc10: Lrrc10<tm1Sgt>/Lrrc10<tm1Sgt> PMID:23236519
- Ascl5: Ascl5<em1(IMPC)Ccpcz>/Ascl5<em1(IMPC)Ccpcz>
- Ep300: Ep300<tm1Dli>/Ep300<tm1Dli> PMID:9590171
- Wdr11: Wdr11<em1(IMPC)Mbp>/Wdr11<+>
- Galnt1: Galnt1<tm1.1Jxm>/Galnt1<tm1.1Jxm> PMID:25615642
- Tcf7l1: Tcf7l1<tm2Efu>/Tcf7l1<tm2Efu> PMID:14668413
- Sik2: Sik2<em1(IMPC)Mbp>/Sik2<em1(IMPC)Mbp>
- Krt1: Krt1<em1(IMPC)Ccpcz>/Krt1<em1(IMPC)Ccpcz>
- Camk4: Camk4<em1(IMPC)Ccpcz>/Camk4<em1(IMPC)Ccpcz>
- Cap2: Cap2<tm1e(EUCOMM)Wtsi>/Cap2<tm1e(EUCOMM)Wtsi> PMID:22945801
- Ccdc110: Ccdc110<em1(IMPC)Ccpcz>/Ccdc110<em1(IMPC)Ccpcz>
- Tal1: Tal1<Hpt>/Tal1<+> PMID:1836514
- Luc7l: Luc7l<em1(IMPC)Mbp>/Luc7l<em1(IMPC)Mbp>
- Cd36: Cd36<em1(IMPC)Mbp>/Cd36<em1(IMPC)Mbp>
- Lhfpl6: Lhfpl6<em1(IMPC)Mbp>/Lhfpl6<em1(IMPC)Mbp>
- Sema4d: Sema4d<tm1b(EUCOMM)Wtsi>/Sema4d<tm1b(EUCOMM)Wtsi>
- Irx4: Irx4<tm1Jse>/Irx4<tm1Jse> PMID:11238910
- Tsc1: Tsc1<tm1.1Djk>/Tsc1<tm1.1Djk> PMID:11875047
- Krt27: Krt27<em1(IMPC)Ccpcz>/Krt27<em1(IMPC)Ccpcz>
- Amer1: Amer1<tm1.2Nbar>/Y PMID:21571217
- Akap13: Akap13<tm1Segj>/Akap13<tm1Segj> PMID:20139090
- Naa38: Naa38<em1(IMPC)Ccpcz>/Naa38<+>
- Brinp3: Brinp3<em1(IMPC)Ccpcz>/Brinp3<em1(IMPC)Ccpcz>
- Rnd3: Rnd3<tm1b(EUCOMM)Hmgu>/Rnd3<+>
- Rbm20: Rbm20<em1Hide>/Rbm20<em1Hide> PMID:33110103
- Pate2: Pate2<tm1.1(KOMP)Vlcg>/Pate2<tm1.1(KOMP)Vlcg>
- Nexn: Nexn<tm1.1Chen>/Nexn<tm1.1Chen> PMID:30982350
- Wfdc2: Wfdc2<em1(IMPC)H>/Wfdc2<+>
- Entr1: Entr1<em1(IMPC)Mbp>/Entr1<em1(IMPC)Mbp>
- Lactb: Lactb<tm1.1(KOMP)Mbp>/Lactb<tm1.1(KOMP)Mbp>
- Ubtf (upstream binding transcription factor, RNA polymerase I): Ubtf<em1(IMPC)Mbp>/Ubtf<+>
- Mllt10: Mllt10<em1(IMPC)Mbp>/Mllt10<+>
- Lhx5: Lhx5<em1(IMPC)Ccpcz>/Lhx5<+>
- Tmem63c: Tmem63c<em1(IMPC)Rbrc>/Tmem63c<em1(IMPC)Rbrc>
- Fbxo25 (F-box protein 25): Fbxo25<em1(IMPC)Ccpcz>/Fbxo25<em1(IMPC)Ccpcz>
- Snrnp200: Snrnp200<tm1b(KOMP)Mbp>/Snrnp200<+>
- Enpp1: Enpp1<em1(IMPC)Ccpcz>/Enpp1<em1(IMPC)Ccpcz>
- Nebl: Nebl<tm1.1Epu>/Nebl<tm1.1Epu> PMID:33861145
- Lasp1: Lasp1<tm1Chew>/Lasp1<tm1Chew> PMID:18483181
- Crocc2: Crocc2<em1(IMPC)Ccpcz>/Crocc2<em1(IMPC)Ccpcz>
- Mir1a-2 (microRNA 1a-2): Mir1a-2<tm1Dsr>/Mir1a-2<tm1Dsr> PMID:17397913
- Cyb561: Cyb561<tm1b(EUCOMM)Wtsi>/Cyb561<tm1b(EUCOMM)Wtsi>
- Ntrk3: Ntrk3<tm1Par>/Ntrk3<tm1Par> PMID:9405689
- Adgrf1: Adgrf1<em1(IMPC)Ccpcz>/Adgrf1<em1(IMPC)Ccpcz>
- Prkab1: Prkab1<tm1b(KOMP)Wtsi>/Prkab1<tm1b(KOMP)Wtsi>
- Sptbn1: Sptbn1<tm1Mish>/Sptbn1<+> PMID:20739274
- Actc1: Actc1<tm1Jll>/Actc1<tm1Jll> PMID:14605248
- Flt3: Flt3<em1(IMPC)Ccpcz>/Flt3<em1(IMPC)Ccpcz>
- Canx: Canx<em1(IMPC)Ccpcz>/Canx<+>
- Ebf1: Ebf1<em1(IMPC)Mbp>/Ebf1<+>
- Usp54: Usp54<tm1b(KOMP)Wtsi>/Usp54<tm1b(KOMP)Wtsi>
- Eif2ak1: Eif2ak1<tm1Jjch>/Eif2ak1<tm1Jjch> PMID:11726526
- Mir503hg: Mir503hg<em1Jina>/Mir503hg<em1Jina> PMID:36929003
- F3: F3<tm1Jld>/F3<tm1Jld> PMID:8692802
- 1700034E13Rik: 1700034E13Rik<em1(IMPC)Mbp>/1700034E13Rik<em1(IMPC)Mbp>
- Hpdl: Hpdl<em1(IMPC)Mbp>/Hpdl<+>
- Fes: Fes<tm2Mcs>/Fes<+> PMID:11977979
- Lrrc17: Lrrc17<em1(IMPC)Ccpcz>/Lrrc17<em1(IMPC)Ccpcz>
- Des: Des<tm1Cap>/Des<tm1Cap> PMID:10591032; Des<tm1Cba>/Des<tm1Cba> PMID:11827695
- Marveld2: Marveld2<tm1b(EUCOMM)Wtsi>/Marveld2<tm1b(EUCOMM)Wtsi>
- Rpl12: Rpl12<em1(IMPC)Mbp>/Rpl12<+>
- Disc1: Disc1<em1(IMPC)Mbp>/Disc1<em1(IMPC)Mbp>
- Gabra5: Gabra5<em1(IMPC)Ccpcz>/Gabra5<em1(IMPC)Ccpcz>
- Nnat: Nnat<em1(IMPC)Mbp>/Nnat<em1(IMPC)Mbp>
- Fndc3b: Fndc3b<tm1.1(KOMP)Vlcg>/Fndc3b<+>
- Eng: Eng<tm1Mle>/Eng<tm1Mle> PMID:10562296
- Tdo2: Tdo2<tm1b(KOMP)Mbp>/Tdo2<+>
- Gnb4: Gnb4<em1(IMPC)H>/Gnb4<em1(IMPC)H>
- Ryr2: Ryr2<tm1.1Msnr>/Ryr2<tm1.1Msnr> PMID:17431507; Ryr2<tm1.1Msnr>/Ryr2<+> PMID:17431507
- Hsd17b4: Hsd17b4<em1(IMPC)Tcp>/Hsd17b4<+>
- Babam1: Babam1<em1(IMPC)Ccpcz>/Babam1<em1(IMPC)Ccpcz>
- Bmp10: Bmp10<tm1.1(Gdf2)Minh>/Bmp10<tm1.1(Gdf2)Minh> PMID:23812757
- Hopx: Hopx<tm1Eno>/Hopx<tm1Eno> PMID:12297046
- Atp1a1: Atp1a1<em1(IMPC)Ccpcz>/Atp1a1<+>
- Peli1: Peli1<tm1b(EUCOMM)Wtsi>/Peli1<tm1b(EUCOMM)Wtsi>
- Hbegf (heparin-binding EGF-like growth factor): Hbegf<tm2Mek>/Hbegf<tm2Mek> PMID:14597776; Hbegf<tm1Dcl>/Hbegf<tm1Dcl> PMID:12773386; Hbegf<tm1.1Mek>/Hbegf<tm1.1Mek> PMID:12621152
- Marchf3 (membrane associated ring-CH-type finger 3): Marchf3<tm1b(EUCOMM)Hmgu>/Marchf3<tm1b(EUCOMM)Hmgu>
- Atg7: Atg7<em1(IMPC)Ccpcz>/Atg7<+>
- Clnk: Clnk<em1(IMPC)Ccpcz>/Clnk<em1(IMPC)Ccpcz>
- Idua: Idua<tm1Efn>/Idua<tm1Efn> PMID:15979918
- Gkn2: Gkn2<tm1.1(KOMP)Vlcg>/Gkn2<tm1.1(KOMP)Vlcg>
- Fam185a: Fam185a<em1(IMPC)Ccpcz>/Fam185a<em1(IMPC)Ccpcz>
- Gjc1: Gjc1<tm1.1Kni>/Gjc1<tm1.1Kni> PMID:10903175; Gjc1<tm1Kni>/Gjc1<tm1Kni> PMID:10903175; Gjc1<tm1.2(Gjd2)Kwi>/Gjc1<tm1.2(Gjd2)Kwi> PMID:20930146
- Npr1: Npr1<tm1Mae>/Npr1<tm1Mae> PMID:12124219
- Braf (B-Raf proto-oncogene, serine/threonine kinase): Braf<tm1Bbd>/Braf<+> PMID:21383153
- Crlf2: Crlf2<em1(IMPC)Mbp>/Crlf2<em1(IMPC)Mbp>
- Cactin: Cactin<em1(IMPC)Ccpcz>/Cactin<+>
- Cmtm3: Cmtm3<em1Wlh>/Cmtm3<em1Wlh> PMID:37229825
- Fam167a: Fam167a<em1(IMPC)Ccpcz>/Fam167a<em1(IMPC)Ccpcz>
- Rbl2: Rbl2<tm1Mru>/Rbl2<tm1Mru> PMID:9806916
- Ranbp10: Ranbp10<tm1.1(KOMP)Vlcg>/Ranbp10<tm1.1(KOMP)Vlcg>
- Zrsr2: Zrsr2<em1(IMPC)Mbp>/Y
- Heph: Heph<em1(IMPC)Ccpcz>/Y
- Vnn3: Vnn3<em1(IMPC)Ccpcz>/Vnn3<em1(IMPC)Ccpcz>
- Csrp3 (cysteine and glycine-rich protein 3): Csrp3<tm1Crni>/Csrp3<tm1Crni> PMID:9039266
- Krt34: Krt34<em1(IMPC)Ccpcz>/Krt34<em1(IMPC)Ccpcz>
- Alpk3: Alpk3<Gt(OST149512)Lex>/Alpk3<Gt(OST149512)Lex> PMID:21441111; Alpk3<tm1b(EUCOMM)Hmgu>/Alpk3<tm1b(EUCOMM)Hmgu>
- Nkx2-5: Nkx2-5<tm1.1Hkas>/Nkx2-5<+> PMID:25028484
- Plppr5: Plppr5<em1(IMPC)Ccpcz>/Plppr5<em1(IMPC)Ccpcz>
- Fbxw18 (F-box and WD-40 domain protein 18): Fbxw18<em1(IMPC)Ccpcz>/Fbxw18<+>
- Gata5: Gata5<tm1.2Nemr>/Gata5<tm1.2Nemr> PMID:21633169
- MGI:3641657: Gm10800<em1(IMPC)Mbp>/Gm10800<em1(IMPC)Mbp>
- Gulo: Gulo<em1(IMPC)Ccpcz>/Gulo<em1(IMPC)Ccpcz>
- Rhpn1 (rhophilin, Rho GTPase binding protein 1): Rhpn1<tm1b(KOMP)Wtsi>/Rhpn1<tm1b(KOMP)Wtsi>
- Lrrtm2 (leucine rich repeat transmembrane neuronal 2): Lrrtm2<em1(IMPC)Mbp>/Lrrtm2<em1(IMPC)Mbp>
- Nf1: Nf1<tm1Fcr>/Nf1<tm1.1Par> PMID:11297510
- Vegfa: Vegfa<tm1Pec>/Vegfa<tm1Pec> PMID:10229225; Vegfa<tm1.1Nagy>/Vegfa<tm1.1Nagy> PMID:10952892
- Lrrc30: Lrrc30<em1(IMPC)Rbrc>/Lrrc30<em1(IMPC)Rbrc>
- Daxx: Daxx<em1(IMPC)Mbp>/Daxx<+>
- Ak7: Ak7<em1(IMPC)Ccpcz>/Ak7<+>
- Mycbp2: Mycbp2<em1(IMPC)Mbp>/Mycbp2<+>
- Ankub1: Ankub1<tm1.1(KOMP)Vlcg>/Ankub1<tm1.1(KOMP)Vlcg>
- Mbd4: Mbd4/Ift122<tm1Abc>/Mbd4/Ift122<tm1Abc> PMID:19000668
- Il1r1: Il1r1<em1(IMPC)Ccpcz>/Il1r1<em1(IMPC)Ccpcz>
- Niban1: Niban1<em1(IMPC)Ccpcz>/Niban1<em1(IMPC)Ccpcz>
- Ndufs6: Ndufs6<Gt(AR0138)Wtsi>/Ndufs6<Gt(AR0138)Wtsi> PMID:22474353
- Dach2: Dach2<em1(IMPC)Ccpcz>/Dach2<em1(IMPC)Ccpcz>
- Spink13: Spink13<em1(IMPC)Ccpcz>/Spink13<em1(IMPC)Ccpcz>
- Nhlrc3: Nhlrc3<em1(IMPC)Mbp>/Nhlrc3<em1(IMPC)Mbp>
- Sptb: Sptb<ja>/Sptb<ja>; Sptb<m1Jus>/Sptb<m1Jus>; Sptb<ja>/Sptb<ja> PMID:9373273
- Erbb2: Erbb2<tm1Gne>/Erbb2<tm1Gne> PMID:9362461; Erbb2<tm1Mul>/Erbb2<tm1Mul> PMID:11809799
- Cst6 (cystatin E/M): Cst6<em1(IMPC)Ccpcz>/Cst6<+>
- Ssr1: Ssr1<Gt(ble-lacZl)16Brr>/Ssr1<Gt(ble-lacZl)16Brr> PMID:17015483
- Ergic3: Ergic3<tm1.1Bcgen>/Ergic3<tm1.1Bcgen> PMID:34994051
- Wdhd1 (WD repeat and HMG-box DNA binding protein 1): Wdhd1<em1(IMPC)Rbrc>/Wdhd1<+>
- Gpld1: Gpld1<tm1.1(KOMP)Vlcg>/Gpld1<tm1.1(KOMP)Vlcg>
- Sumo1: Sumo1<tm1.1(KOMP)Vlcg>/Sumo1<+>
- Adipoq: Adipoq<tm1b(KOMP)Wtsi>/Adipoq<tm1b(KOMP)Wtsi>
- Hoxb: Hoxb<tm1Brd>/Hoxb<tm1Brd> PMID:10885747
- Hey2: Hey2<tm1Uts>/Hey2<tm1Uts> PMID:12372254; Hey2<tm1Kkb>/Hey2<tm1Kkb> PMID:15297376
- Lmna: Lmna<tm1Gbon>/Lmna<tm1Gbon> PMID:15548545
- Flvcr1: Flvcr1<tm1.1Jlab>/Flvcr1<tm1.1Jlab> PMID:18258918
- Fsd2: Fsd2<em1(IMPC)Mbp>/Fsd2<em1(IMPC)Mbp>
- Prelid2: Prelid2<tm1b(EUCOMM)Wtsi>/Prelid2<tm1b(EUCOMM)Wtsi>
- Lgr6: Lgr6<em1(IMPC)Ccpcz>/Lgr6<em1(IMPC)Ccpcz>
- Rlim: Rlim<em1(IMPC)Rbrc>/Rlim<+>
- Pla2g4a: Pla2g4a<tm1Jvb>/Pla2g4a<tm1Jvb> PMID:12808451
- Nos3: Nos3<tm1Unc>/Nos3<tm1Unc> PMID:12176963
- Mybpc3: Mybpc3<tm1Jse>/Mybpc3<tm1Jse> PMID:10545522; Mybpc3<tm1.1Jse>/Mybpc3<tm1.1Jse> PMID:10545522
- Fkbp1a: Fkbp1a<tm1Zuk>/Fkbp1a<tm1Zuk> PMID:9461216
- Pou2f3: Pou2f3<tm1.1(KOMP)Vlcg>/Pou2f3<tm1.1(KOMP)Vlcg>
- Clcnkb: Clcnkb<em1(IMPC)Mbp>/Clcnkb<em1(IMPC)Mbp>
- Abl1: Abl1<tm1Goff>/Abl1<tm1Goff> PMID:20080568; Abl1<tm1Mlg>/Abl1<tm1Mlg> PMID:20080568
- Esr2: Esr2<tm1Unc>/Esr2<tm1Unc> PMID:15375213
- Pank2: Pank2<em1(IMPC)Ccpcz>/Pank2<em1(IMPC)Ccpcz>
- Ctag2l2: Ctag2l2<tm1.1(KOMP)Vlcg>/Y
- Ifi204: Ifi204<tm1b(KOMP)Wtsi>/Ifi204<tm1b(KOMP)Wtsi>
- Atf2 (activating transcription factor 2): Atf2<tm1b(EUCOMM)Hmgu>/Atf2<+>
- Pfkm: Pfkm<tm1Fbos>/Pfkm<tm1Fbos> PMID:19696889
- Churc1: Churc1<tm1b(EUCOMM)Wtsi>/Churc1<tm1b(EUCOMM)Wtsi>
- Ptchd4: Ptchd4<em1(IMPC)Ccpcz>/Ptchd4<em1(IMPC)Ccpcz>
- Gnptab: Gnptab<em1(IMPC)Mbp>/Gnptab<+>
- Ica1l: Ica1l<tm1b(EUCOMM)Hmgu>/Ica1l<tm1b(EUCOMM)Hmgu>
- Btbd7: Btbd7<em1(IMPC)Ccpcz>/Btbd7<em1(IMPC)Ccpcz>
- Adam17: Adam17<tm1Imx>/Adam17<tm1Imx> PMID:14499647; Adam17<woe>/Adam17<woe> PMID:16332269
- Pramel17: Pramel17<tm1b(KOMP)Wtsi>/Pramel17<tm1b(KOMP)Wtsi>
- Plce1: Plce1<tm1Tkat>/Plce1<tm1Tkat> PMID:15743817
- Dazap1: Dazap1<em1(IMPC)Ccpcz>/Dazap1<+>
- Krtap7-1 (keratin associated protein 7-1): Krtap7-1<em1(IMPC)Ccpcz>/Krtap7-1<em1(IMPC)Ccpcz>
- Trex1: Trex1<tm1.1Fwpe>/Trex1<tm1.1Fwpe> PMID:25848017; Trex1<em1(IMPC)Ccpcz>/Trex1<+>; Trex1<em1(IMPC)Ccpcz>/Trex1<em1(IMPC)Ccpcz>
- Tnfaip8l1: Tnfaip8l1<em1(IMPC)Mbp>/Tnfaip8l1<em1(IMPC)Mbp>
- Dbn1: Dbn1<tm1b(KOMP)Wtsi>/Dbn1<+>
- Efnb2: Efnb2<tm1And>/Efnb2<tm1And> PMID:9630219; Efnb2<tm1And>/Efnb2<tm1And> PMID:11880349
- Cd300e: Cd300e<tm1.1(KOMP)Vlcg>/Cd300e<tm1.1(KOMP)Vlcg>
- Ssbp2: Ssbp2<tm1b(KOMP)Wtsi>/Ssbp2<tm1b(KOMP)Wtsi>
- Lst1: Lst1<tm1.1(KOMP)Vlcg>/Lst1<+>
- Smyd1: Smyd1<tm1Dsr>/Smyd1<tm1Dsr> PMID:11923873
- Foxp3: Foxp3<sf>/Y PMID:2053595
- Ntf3: Ntf3<tm1Par>/Ntf3<tm1Par> PMID:8841198
- Spata31f3: Spata31f3<em1(IMPC)Ccpcz>/Spata31f3<em1(IMPC)Ccpcz>
- Ccdc25: Ccdc25<em1(IMPC)Mbp>/Ccdc25<+>
- Dpm2 (dolichyl-phosphate mannosyltransferase subunit 2, regulatory): Dpm2<tm1b(EUCOMM)Hmgu>/Dpm2<+>
- Prkg1: Prkg1<tm1b(KOMP)Wtsi>/Prkg1<+>
- Chic2: Chic2<tm1b(EUCOMM)Wtsi>/Chic2<+>
- Bysl: Bysl<em1(IMPC)Ccpcz>/Bysl<+>
- Ate1: Ate1<em1(IMPC)Ccpcz>/Ate1<+>
- Agpat5: Agpat5<em1(IMPC)Ccpcz>/Agpat5<em1(IMPC)Ccpcz>
- Rasd1: Rasd1<tm1.1(KOMP)Vlcg>/Rasd1<tm1.1(KOMP)Vlcg>
- Bbox1 (gamma-butyrobetaine hydroxylase 1): Bbox1<tm1b(KOMP)Wtsi>/Bbox1<tm1b(KOMP)Wtsi>
- Setd5: Setd5<tm1.1Mgn>/Setd5<tm1.1Mgn> PMID:27864380
- Rbms1: Rbms1<tm1b(EUCOMM)Wtsi>/Rbms1<+>
- Asxl2 (ASXL transcriptional regulator 2): Asxl2<Gt(AQ0356)Wtsi>/Asxl2<Gt(AQ0356)Wtsi> PMID:19270745
- Klhl6: Klhl6<em1(IMPC)Ccpcz>/Klhl6<em1(IMPC)Ccpcz>
- Casp8: Casp8<em1(IMPC)Ccpcz>/Casp8<+>
- Fam120c: Fam120c<em1(IMPC)Ccpcz>/Y
- Anxa1: Anxa1<em1(IMPC)Ccpcz>/Anxa1<em1(IMPC)Ccpcz>
- Hdac2 (histone deacetylase 2): Hdac2<Gt(W035F03)Joe>/Hdac2<Gt(W035F03)Joe> PMID:17322895
- Ptprb: Ptprb<tm1Gdy>/Ptprb<tm1Gdy> PMID:17360632
- Pitx2: Pitx2<tm2Sac>/Pitx2<tm2Sac> PMID:10498698; Pitx2<tm1b(EUCOMM)Wtsi>/Pitx2<+>
- Tkfc: Tkfc<em1(IMPC)Ccpcz>/Tkfc<em1(IMPC)Ccpcz>
- Cdh2: Cdh2<tm1Hyn>/Cdh2<tm1Hyn> PMID:9015265
- Rnf223: Rnf223<em1(IMPC)Ccpcz>/Rnf223<em1(IMPC)Ccpcz>
- Asb7: Asb7<em1(IMPC)Ccpcz>/Asb7<em1(IMPC)Ccpcz>
- Pdcd1 (programmed cell death 1): Pdcd1<tm1Hon>/Pdcd1<tm1Hon> PMID:11209085
- Odf4: Odf4<tm1.1(KOMP)Vlcg>/Odf4<tm1.1(KOMP)Vlcg>
- Ebf2: Ebf2<em1(IMPC)Mbp>/Ebf2<+>
- Col1a2: Col1a2<tm1b(EUCOMM)Wtsi>/Col1a2<tm1b(EUCOMM)Wtsi>
- Serac1: Serac1<em1Bcgen>/Serac1<em1Bcgen> PMID:35235340
- Ncbp3: Ncbp3<tm1b(EUCOMM)Wtsi>/Ncbp3<+>
- Kif16b: Kif16b<em1(IMPC)Ccpcz>/Kif16b<em1(IMPC)Ccpcz>
- Ciao2b: Ciao2b<em1(IMPC)Ccpcz>/Ciao2b<+>
- Med1: Med1<tm1Rgr>/Med1<tm1Rgr> PMID:10882104
- Ly6e: Ly6e<tm1Zmt>/Ly6e<tm1Zmt> PMID:11784869
- Uvrag: Uvrag<Tn(pb-Act-RFP)1.100107015-HRAZhu>/Uvrag<Tn(pb-Act-RFP)1.100107015-HRAZhu> PMID:24081163
- Gm5148: Gm5148<em1(IMPC)Ccpcz>/Gm5148<+>
- Tmem100: Tmem100<tm1.1Ysai>/Tmem100<tm1.1Ysai> PMID:22783020
- Prss55: Prss55<em1(IMPC)Ccpcz>/Prss55<em1(IMPC)Ccpcz>
- Scel: Scel<em1(IMPC)Ccpcz>/Scel<em1(IMPC)Ccpcz>
- Fam53a: Fam53a<em1(IMPC)Ccpcz>/Fam53a<em1(IMPC)Ccpcz>
- Gpx7 (glutathione peroxidase 7): Gpx7<tm1Whle>/Gpx7<tm1Whle> PMID:23123197
- Rtl5: Rtl5<em1(IMPC)Mbp>/Y
- Esrp2: Esrp2<em1(IMPC)Tcp>/Esrp2<em1(IMPC)Tcp>
- Thoc1: Thoc1<em1(IMPC)Ccpcz>/Thoc1<+>
- Myoz2: Myoz2<tm1Eno>/Myoz2<tm1Eno> PMID:15543153
- Ddias (DNA damage-induced apoptosis suppressor): Ddias<tm1Enik>/Ddias<tm1Enik> PMID:17515607
- Padi4: Padi4<em1(IMPC)Mbp>/Padi4<em1(IMPC)Mbp>
- Snrk: Snrk<tm1Rra>/Snrk<tm1Rra> PMID:25505152
- Pla2g2f: Pla2g2f<em1(IMPC)Ccpcz>/Pla2g2f<em1(IMPC)Ccpcz>
- Kras: Kras<tm4.1Tyj>/Kras<+> PMID:15093544
- Il15: Il15<tm1b(EUCOMM)Hmgu>/Il15<tm1b(EUCOMM)Hmgu>
- Ank1: Ank1<M1Wlst>/Ank1<M1Wlst> PMID:21193012
- Akap12: Akap12<tm1Ihg>/Akap12<tm1Ihg> PMID:18593908
- Fbxl3: Fbxl3<em1(IMPC)Ccpcz>/Fbxl3<em1(IMPC)Ccpcz>
- Tomm6: Tomm6<tm1a(KOMP)Wtsi>/Tomm6<+>
- Wnt3a: Wnt3a<em1(IMPC)Ccpcz>/Wnt3a<+>
- Hmox2: Hmox2<tm1b(EUCOMM)Hmgu>/Hmox2<tm1b(EUCOMM)Hmgu>
- Apobec1: Apobec1<em1(IMPC)Ccpcz>/Apobec1<em1(IMPC)Ccpcz>
- Cd27: Cd27<em1(IMPC)Ccpcz>/Cd27<em1(IMPC)Ccpcz>
- gro20: gro20/gro20 PMID:12955145
- Spta1 (spectrin alpha, erythrocytic 1): Spta1<sph>/Spta1<sph> PMID:9373273
- Rhag: Rhag<em1(IMPC)Ccpcz>/Rhag<em1(IMPC)Ccpcz>
- Grin2b: Grin2b<tm1e.1(KOMP)Wtsi>/Grin2b<+>
- Lmod3: Lmod3<em1(IMPC)Mbp>/Lmod3<em1(IMPC)Mbp>
- Kcnj8: Kcnj8<em1Nich>/Kcnj8<+> PMID:30089727
- Mfng: Mfng<em1(IMPC)Ccpcz>/Mfng<em1(IMPC)Ccpcz>
- Fgfr1: Fgfr1<tm5.2Sor>/Fgfr1<tm5.2Sor> PMID:16421190
- Dusp14: Dusp14<em1Lyg>/Dusp14<em1Lyg> PMID:26891723
- Ttc7: Ttc7<fsn>/Ttc7<fsn> PMID:7579418
- Eaf2 (ELL associated factor 2): Eaf2<tm1Zhow>/Eaf2<tm1Zhow> PMID:17873910
- Sack1d: Fam83d<em1(IMPC)Ccpcz>/Fam83d<em1(IMPC)Ccpcz>
- Ift122: Mbd4/Ift122<tm1Abc>/Mbd4/Ift122<tm1Abc> PMID:19000668
- Ace2: Ace2<em1(IMPC)Ccpcz>/Y
- Cnot7: Cnot7<em1(IMPC)Rbrc>/Cnot7<em1(IMPC)Rbrc>
- Ssu2 (ssu-2 homolog): Ssu2<em1(IMPC)Ccpcz>/Ssu2<em1(IMPC)Ccpcz>
- Ackr3: Ackr3<tm1.1Twb>/Ackr3<tm1.1Twb> PMID:21246655
- Cndp2: Cndp2<em1(IMPC)Mbp>/Cndp2<em1(IMPC)Mbp>
- Lancl2: Lancl2<tm2b(KOMP)Wtsi>/Lancl2<tm2b(KOMP)Wtsi>
- Chrnb2: Chrnb2<tm1b(EUCOMM)Hmgu>/Chrnb2<tm1b(EUCOMM)Hmgu>
- Rbm22: Rbm22<em1(IMPC)Mbp>/Rbm22<+>
- Pdgfb: Pdgfb<tm1Cbet>/Pdgfb<tm1Cbet> PMID:7958863
- Trappc1: Trappc1<em1(IMPC)Mbp>/Trappc1<+>
- Fgf20: Fgf20<em1(IMPC)Ccpcz>/Fgf20<em1(IMPC)Ccpcz>
- Cobl: Cobl<em1(IMPC)Ccpcz>/Cobl<em1(IMPC)Ccpcz>
- Etv6: Etv6<em1(IMPC)Rbrc>/Etv6<+>
- Birc6: Birc6<em1(IMPC)Ccpcz>/Birc6<+>
- Gaa: Gaa<tm1Vdp>/Gaa<tm1Vdp> PMID:9384603
- Chd2: Chd2<Gt(RRBO46)Byg>/Chd2<+> PMID:16810678
- Fbn1: Fbn1<Tsk>/Fbn1<+> PMID:176891
- Lama5: Lama5<tm1b(KOMP)Wtsi>/Lama5<+>
- Grp: Grp<em1(IMPC)H>/Grp<em1(IMPC)H>
- Vegfd: Vegfd<em1(IMPC)Ccpcz>/Vegfd<em1(IMPC)Ccpcz>
- Emc8 (ER membrane protein complex subunit 8): Emc8<tm1b(EUCOMM)Hmgu>/Emc8<+>
- Fgf9: Fgf9<tm1b(KOMP)Wtsi>/Fgf9<+>
- Parva: Parva<em1(IMPC)Ccpcz>/Parva<+>
- AU021092: AU021092<tm1b(KOMP)Wtsi>/AU021092<tm1b(KOMP)Wtsi>; AU021092<tm1b(KOMP)Wtsi>/AU021092<+>
- Fnip1: Fnip1<m1Btlr>/Fnip1<m1Btlr> PMID:27303042; Fnip1<em1(IMPC)Ccpcz>/Fnip1<em1(IMPC)Ccpcz>
- Fhip1b: Fhip1b<em1(IMPC)Tcp>/Fhip1b<em1(IMPC)Tcp>
- Cer1 (cerberus 1, DAN family BMP antagonist): Cer1<em1(IMPC)Ccpcz>/Cer1<em1(IMPC)Ccpcz>
- Folr1: Folr1<tm1.1(KOMP)Vlcg>/Folr1<+>
- Mthfd2l: Mthfd2l<tm1b(EUCOMM)Wtsi>/Mthfd2l<tm1b(EUCOMM)Wtsi>
- Lama4: Lama4<tm1Ktry>/Lama4<tm1Ktry> PMID:16204254
- Shld1: Shld1<em1(IMPC)Mbp>/Shld1<em1(IMPC)Mbp>
- Krtap8-1: Krtap8-1<em1(IMPC)Ccpcz>/Krtap8-1<em1(IMPC)Ccpcz>
- Tgfbr2: Tgfbr2<em1(IMPC)Rbrc>/Tgfbr2<+>
- Amigo3: Amigo3<tm1.1(KOMP)Vlcg>/Amigo3<tm1.1(KOMP)Vlcg>
- Prss35: Prss35<em1(IMPC)Ccpcz>/Prss35<em1(IMPC)Ccpcz>
- Tyro3: Tyro3<em1(IMPC)Ccpcz>/Tyro3<em1(IMPC)Ccpcz>
- Pla2g4b: Pla2g4b<tm1b(EUCOMM)Wtsi>/Pla2g4b<tm1b(EUCOMM)Wtsi>
- Pdgfrb: Pdgfrb<tm5Sor>/Pdgfrb<tm5Sor> PMID:11239463; Pdgfrb<tm1Sor>/Pdgfrb<tm5Sor> PMID:11239463; Pdgfrb<tm1b(EUCOMM)Hmgu>/Pdgfrb<+>
- Pdik1l: Pdik1l<em1(IMPC)Mbp>/Pdik1l<em1(IMPC)Mbp>
- Tekt1: Tekt1<em1(IMPC)Ccpcz>/Tekt1<em1(IMPC)Ccpcz>
- Crx: Crx<em1(IMPC)Ccpcz>/Crx<em1(IMPC)Ccpcz>
- Dmd: Dmd<mdx>/Dmd<mdx> PMID:26566673
- Nrg1: Nrg1<tm1Gne>/Nrg1<tm1Gne> PMID:9362461; Nrg1<tm1Cbm>/Nrg1<tm1Cbm> PMID:7477375; Nrg1<tm2Cbm>/Nrg1<tm2Cbm> PMID:7477375
- Fgb (fibrinogen beta chain): Fgb<tm1.1(KOMP)Vlcg>/Fgb<tm1.1(KOMP)Vlcg>
- Fam221a: Fam221a<em1(IMPC)Ccpcz>/Fam221a<em1(IMPC)Ccpcz>
- Vamp4 (vesicle-associated membrane protein 4): Vamp4<em1(IMPC)Ccpcz>/Vamp4<em1(IMPC)Ccpcz>
- Stim1: Stim1<tm1.1Pg>/Stim1<+> PMID:31666234
- Sult1a1: Sult1a1<em1(IMPC)Ccpcz>/Sult1a1<em1(IMPC)Ccpcz>
- Kcnh8: Kcnh8<em1(IMPC)Mbp>/Kcnh8<em1(IMPC)Mbp>

Identifier: MP:0000274
Synonyms: cardiomegaly; increased heart size; macrocardia; megacardia; megalocardia
Parent terms: is a abnormal heart size; is a organomegaly
Child terms with annotated genes: heart hyperplasia (11); cardiac hypertrophy (236); increased heart weight (400)
